# Proteins with Altered Expression in Cancer Metastases

Organism: Homo sapiens
Source: Enrichr library Elsevier Pathway Collection
Set type: genes taking part in a curated pathway
Resource: http://www.transgene.ru/disease-pathways/

Genes (106):
ABCB1, ABL1, AKT1, AKT2, APC, AXL, BCL2, BCL2L11, BMI1, BSG, CAV1, CCND1, CD44, CDH1, CDH2, CFL1, CLDN1, CLDN7, CTNNB1, CTTN, DDR1, DLL4, DNMT1, DSP, EGFR,
EPCAM, EZR, FGF2, FGF8, FGFR1, FN1, FOS, FOXQ1, FSCN1, GLI1, GLI2, GRB2, HIF1A, HMGA2, HMMR, HOXD10, IBSP, ID1, IGF1R, IL6, ITGA3, ITGB1, JAG1, KRT18, KRT19,
LEF1, LGALS3, LRP6, MAPK1, MAPK3, MIR10B, MIR21, MMP1, MMP11, MMP13, MMP14, MMP15, MMP2, MMP3, MMP7, MMP9, MYC, NOTCH1, NOTCH3, OCLN, PALS1, PDGFRA, PDGFRB, PDPK1, PKP1,
PLAU, POU5F1, PTK2, RAC1, RHOA, RHOC, ROR2, S100A4, SERPINE1, SHH, SIX1, SMO, SNAI1, SNAI2, SOX2, SPARC, SPP1, SRC, STAT3, TGFB1, TGFB2, TJP1, TNC, TWIST1, VCAM1,
VCAN, VEGFA, VIM, VTN, XIAP, ZEB1
